Organism: Homo sapiens
Source: ChEA3 tissue library, innate immunity
Content: genes co-expressed with the factor in samples of this tissue

Co-expressed genes (300):
ADCY8, YBX1, PCDHB6, DYNLT5, AGT, SQLE, FOXJ3, PPFIBP1, DCAF12L1, XAGE1B, PEX5L, AR, MTSS1, LRRC3B, CSPG4P13, NKX2-4, ADAMTS15, CAP1, PKDCC, PCDHB8, PRR16, XAGE1A, ZMPSTE24, CYP19A1, C3orf80,
SPOCK1, CDK6, ROBO4, SGIP1, NFYC, GLUD2, GABRG2, ZFP69B, CTD-2620I22.2, PINLYP, ERLIN2, RP11-726G23.10, TKTL1, NOMO1, CCL21, ZNF117, SYT3, TRPM8, ZNF280A, RLF, KDM4A, TMTC1, OTX1, PRR32, SP9,
CACNA1E, ADAMTS8, CDK20, TWIST1, SEZ6L2, MAGEB2, CAPRIN2, TMEM215, SPNS2, FOXE1, RIMS3, POU4F2, TMEM184C, KIF21B, MAP3K7CL, S100A16, GRIN2D, TTC29, SHANK1, FOXP2, NBPF4, AC255361.1, SATB2, RGS13, SLC20A2,
DNM1, UCN2, TMPRSS11F, RAB11FIP5, NT5C1A, PCDHGC3, RND3, INAVA, TDO2, RFX8, OLA1, PTPRK, ENTR1P2, PFKFB4, CDK19, TEAD1, CALN1, P3H1, KLHL38, SPATA31F2P, CMYA5, HDAC9, ASAP2, ISM1, SPATA31F3,
CHRM3, PTGS1, EI24, DPF3, XPR1, DMRT3, ZFP69, MYO6, LRP8, NKX6-1, UST, CSDE1, SMAP2, STARD4, SYNCRIP, BMP8B, NTSR1, SEMA3D, NAP1L1P1, ZNF521, SH3RF1, ADCY6, SEC63, NPTXR, CEP170,
HMGA1P1, PCLO, RADX, MEIOB, NLGN4Y, NRG1, FAT1, CTPS1, COL9A2, EIF4G3, COL6A1, DMRT2, PPP1R2P4, APBA2, ZNF618, KLHL42, TCF12, PCDHGA11, PCM1, PHLDA1, BACE1, CPEB2, CLSTN2, PRDM13, KNOP1P1,
NREP, PTPRG, SLC10A4, GLIS3, ULBP2, ACVR2A, FOXL2, WWC2, TOMM20, PCDH20, VSIG2, RXRG, HS2ST1, ALX4, SASH1, VGLL4, TANC1, BARX1, SPRY2, TRIM2, PHF10, ACACA, CSPG4, C1orf226, WIPF3,
ATP8B2, FAM91A3P, ATP9A, GPC3, MARCKSL1, LRFN5, BX842568.2, FGFR1, DUSP9, POMGNT1, AFAP1, TACC2, PGAP4, TBX18, CAMK2D, IRGQ, DCTN5, NALF2, PTPRN2, DLG3, PCDHGB4, MAP4K4, IGFBP3, GGTLC4P, TRIT1,
SHC2, ANKS1A, CTNNB1, WASF1, PPFIA3, NOMO3, ZFYVE9, ZFTA, RPL7L1, TSPAN18, CNR1, SYNJ2, CLSTN1, ADAMTS3, APOC2, EIF4G2, ZIC5, FZD7, PCDHB2, PABPC4, ZNF536, SHOX2, SEPTIN8, PNCK, ALKAL1,
RTL6, ASB1, CITED4, PPFIA4, SUCO, RAI14, DOCK6, PRKAB2, SPA17, DYNC1H1, BRD3OS, SLC22A31, CMAS, PRPF38A, GAREM1, IRX5, LRIG1, IFT140, ZNF385D, TRIM13, DTNA, NKAPD1, MARCHF6, MTX3, KLF7,
TSPYL4, CSNK1E, LIX1L, ZNF664, COXFA4L2, ADCY1, PCDHB17P, ANKRD11, PODXL2, RHOBTB3, RPRD1A, WDR27, ASS1, THSD7A, UNC119B, CHD7, SOCS7, NR2F2, PPT1, RGMB, ROBO1, B3GALNT1, C1orf198, NUDT3, ROBO3,
TUSC1, KCTD3, MPRIP, MDGA1, UBE2V2, YWHAZ, ABHD17C, EXO5, NKX3-2, PHGDH, SLC16A2, EID1, IPO9, DIRAS1, FAM216B, ZKSCAN1, UBA5, LMO4, SOBP, ADGRL3, SLC4A4, AGAP1, IGSF3, ADGRA3, NOTCH1

Transcription factor: BHLHE22 (basic helix-loop-helix family member e22)
